# WNK3 human kinase ARCHS4 coexpression

Organism: Homo sapiens
Source: Enrichr library ARCHS4 Kinases Coexp
Set type: genes whose expression correlates most with the named gene across public RNA-seq samples
Resource: http://amp.pharm.mssm.edu/archs4

Genes (299):
AASDHPPT, AASS, ABI2, AC016700.4, ACTG1P22, ACVR2A, ACVR2B, ADD2, ADNP, AEBP2, AGO1, AKAP9, AMER2, AMN1, ANKRD10, ANKRD36, ANKRD46, ANP32E, ARB2A, ARK2C, ASB3, ASXL3, ATP5MGL, ATRX, BAG4,
BAZ2B, BCAT1, BCL11A, BET1, BEX1, BEX3, BRD3, BTF3L4, C6orf62, C9orf72, CALM2, CBX5, CCDC88A, CCDC90B, CD200, CDH2, CDKAL1, CEP15, CHD7, CIBAR1, CNOT7, CRMP1, CROCCP3, CSNK1A1, CSRNP3,
CSTF1, CSTF3, CTC-359D24.3, CTD-2554C21.2, DAAM1, DAB1, DCHS2, DCLRE1C, DCP2, DCUN1D4, DCX, DDX52, DNMT3A, DPYSL2, DRAXIN, DYNAP, DYNC2LI1, EFNA5, EIF1B, EIF4E, ELAVL4, ELOVL6, ENAH, EPHA4, EPHA7,
ESCO1, ETNK1, FAM110B, FAM117B, FAM13C, FAM184A, FAM234B, FASTKD1, FAT3, FGD4, FGF13, FNBP1L, FOXG1, FZD3, GABRB3, GAN, GDAP1, GET1, GJC1, GPR63, GRIA2, GRIK2, GSTA4, GULP1, HACD3,
HAUS1, HDAC2, HDX, HELLS, HNRNPH1, HUNK, HYCC1, IDH1, IFT74, IGDCC4, ING4, IPO5P1, JAKMIP2, KDM5B, KIF21A, KIF3A, KLHL7, KRABD5, LDHAL6CP, LL0XNC01-240C2.1, LLNLF-187D8.1, LRRC40, LRRC49, LRRC7, LRRTM4,
LSM12, LYRM2, LYSMD1, MAGI1, MAGI2, MAGI3, MAP1B, MAP2, MAPK10, MAPK1IP1L, MARCHF6, MARCKS, MARK1, METTL6, MLLT11, MMP16, MMS22L, MORF4L1, MRPL42, MSANTD3-TMEFF1, MSMO1, MTCO2P27, MYEF2, MYT1L, N4BP2,
NAA15, NDST4, NFIA, NFIB, NHSL1, NLGN4X, NOP56P2, NR2C1, NR6A1, NREP, NUDT3, NYAP2, PAFAH1B2, PAK3, PCDHA10, PELI2, PFN2, PGAP1, PHF6, PLEKHA5, PPP1CB, PPP1R2B, PPP1R9A, PSMB5, PTBP2,
PTCHD1, PTPRG, RAB6D, RANBP17, RB1CC1, RBBP4, RBM4B, RFX3, RIF1, RIMKLB, RNFT2, RO60, RP11-138C24.2, RP11-203I2.2, RP11-460E7.8, RP11-635N19.2, RP11-722G7.1, RPL17P40, RRP15, RSPRY1, RUFY2, RUFY3, SALL4, SAR1A, SBNO1,
SERF1A, SERINC5, SHISA2, SINHCAF, SKA2, SKIDA1, SKIL, SKP1, SLC39A10, SMAD9, SMC3, SNRPGP10, SNRPN, SNTG1, SORBS2, SOX11, SOX4, SRGAP3, SRP9, SRSF3, SRSF6, SSTR2, ST18, ST8SIA1, STMN1,
STOX2, STRN3, SUGT1, SUMO1, SUMO2, SYN3, TBC1D24, TBL1XR1, TCF4, TET1, TIA1, TLK1, TM2D1, TM2D3, TMEM33, TMEM41B, TMSB15A, TMTC3, TOR1AIP2, TP53BP1, TRA2A, TRAPPC13, TRIM2, TRIM36, TSPAN6,
TSPYL1, TTC3, TUBA1A, TULP4, TUT4, UBA6, UBE2V2, UBE2W, UGGT2, USP31, USP46, USP47, WNT3, WSB1, WTAP, XRRA1, ZC2HC1A, ZDHHC15, ZFHX4, ZFP37, ZIC2, ZNF121, ZNF138, ZNF195, ZNF253,
ZNF260, ZNF280B, ZNF286A, ZNF286B, ZNF382, ZNF426, ZNF43, ZNF431, ZNF462, ZNF518B, ZNF527, ZNF532, ZNF626, ZNF649, ZNF708, ZNF714, ZNF730, ZNF737, ZNF738, ZNF814, ZNF826P, ZNF850, ZNF891, ZNF91
